GO0007614 short term memory
Homo sapiens, miEAA, miRWalk GO mature

microRNAs (10):
- hsa-let-7b-5p
- hsa-miR-328-3p
- hsa-miR-335-5p
- hsa-miR-26b-5p
- hsa-miR-17-5p
- hsa-miR-124-3p
- hsa-miR-1229-3p
- hsa-miR-21-5p
- hsa-miR-34a-5p
- hsa-miR-92b-3p
